Organism: Mus musculus
Source: miEAA, NPInter mature

microRNAs (8):
- mmu-miR-194-5p
- mmu-miR-21a-3p
- mmu-miR-297a-5p
- mmu-miR-297b-3p
- mmu-miR-297c-3p
- mmu-miR-337-3p
- mmu-miR-468-3p
- mmu-miR-668-3p

microRNA set: Zyx
